formate-tetrahydrofolate ligase activity
Arabidopsis thaliana, Gene Ontology annotations

Catalysis of the reaction: ATP + formate + tetrahydrofolate = ADP + phosphate + 10-formyltetrahydrofolate.

Identifier: GO:0004329
Synonyms: 10-formyl-THF synthetase activity
Parent terms: is a ligase activity, forming carbon-nitrogen bonds
Aspect: molecular function
Evidence codes: IEA electronic annotation

Genes annotated directly (3):
- AT2G12200 (P-loop containing nucleoside triphosphate hydrolases superfamily protein): enables, IEA
- AT2G12280 (P-loop containing nucleoside triphosphate hydrolases superfamily protein): enables, IEA
- THFS (10-formyltetrahydrofolate synthetase): enables, IEA
